# FOXP1 (forkhead box P1)

Organism: Homo sapiens
Source: ChEA3 tissue library, fibroblast
Content: genes co-expressed with the factor in samples of this tissue

Co-expressed genes (300):
LMOD3 WIPF3 WIPF2 ME2 NEGR1 MLLT3 TTC28 PLCE1 VTI1BP1 GPM6A RP11-694O4.1 TPH1 RAB11FIP1 SLC2A4 UBE2W STAB1 EML6 RNF168 HSPA4 ANK3 PCDHGA10 RP4-569D19.5 ASB15 GTF2IP13 RP11-688D15.2
MACC1 FAM107A NEDD4L HNRNPA1P54 BRICD5 RP11-229P13.2 ZNF26 UGT2B11 PPARA BRD9P2 HSPA1B XXBAC-BCX105D18.9 PLEKHA3 LPAR4 SHOX SINHCAFP3 PRRG3 RPSAP48 CCR10 PLD5 TFDP2 RBM22P2 P2RY11 SHH RP11-315D16.2
AVL9 GDPGP1 SLC25A37 FGF12 RAD9A MAVS EYA1 LCMT2 RP11-549A6.1 RP11-641D5.1 CNNM2 CISD3 PHF2P2 FUZ CCNI2 CCDC74BP1 RP11-424C20.2 SPINT2 HPCA KLK11 ZC3H18 RP11-529J17.3 NEFMP1 SCYL3 MAMDC4
FAM27E2 NKX6-2 RP11-241K18.2 DOC2A DAZ4 RP11-468E2.4 CADPS GOLGA2P10 PPM1K PTCD1 POLR1C CATSPERH JMJD8 BMPR1B TMEM223 POFUT4 DGCR6 CTD-2192J16.22 MYO15A TNRC6B BTBD9 CD47 RP11-163O19.16 AC010086.1 TRAPPC5
NTNG1 GPR62 SUDS3P1 GTF2H5 AC006509.7 SKIL YIPF2 RP11-345J4.5 GS1-393G12.13 CNOT6L RDH11 RP11-164N20.2 DNASE1 NDUFA3 TEN1-CDK3 ATP2A1 PARD6B NCALD ZFPM1 SRSF6 HEPACAM MAFF PCSK7 PDZD7 MTND2P22
RP11-154D6.2 UBXN11 AC016561.1 LIPH TPSG1 RP11-38O23.4 METTL2A ZNG1C MMAB RNF24 POLR1G GPX1P1 RP11-574K11.31 RIC3 SLC24A2 PIGM FAM184B SLITRK5 ZNF333 BLOC1S1 C21orf58 PRR11 VN1R31P ARID3A CHMP3
SPATA17 TREH RP11-318A15.7 MIDEAS ARHGEF26 ERN2 LYRM1 PHKG1 RP11-484L7.1 TIMM13 LENG1 SNX22 LDLRAD2 STMP1 AC013470.8 CARD14 PIAS2 SLC60A2P1 EIF5AL1 HMGN1P38 DAAM1 TMEM144 Z97634.3 TNFSF13B B3GAT2
SLC49A3 RP11-24B13.2 BX072566.1 RNASEK-C17orf49 EEF1A1P31 RP11-1021N1.1 IFITM10 SPATA4 PRKAR2A HMGN5 MMACHC RCC2P1 CCDC34 AC243587.1 HMGN2P5 ECI1 MPHOSPH8 ZBTB7A SH2D7 MSR1 DNMT3A L2HGDH MRPS11 SOX11 SLFN13
EMP2 PET100 APOOL CTU1 ZC3H8 KCNJ3 ADI1 CTC-479C5.12 COL19A1 RP11-324H7.1 NFATC2IP IER5L TMTC3 RP11-542C16.2 KAT7 ANKS1B SCRG1 RPLP0P2 CACNA1D LLPH BTN3A2 CRPPA BTBD7P1 SOX12 COA8
LIN52 AP000568.2 GFOD1 SIX3 SLITRK4 CCL27 CABP7 CAMK2B TRIM38 ATG12 POTED TAF10 MED19 ZNHIT1 TIPE1 ORAI2 DEGS2 DRC12 MESD PRRT2 PAQR7 UPF3AP2 DDX52 AVIL AC024937.4
FOXH1 GOLM2 GCNT3 LRRC69 MRPS23 MAST4 PAQR4 CASP6 GRK4 ZNF414 ITIH3 KCNJ15 SLC17A8 ZNF302 ELP2 RP11-195F19.5 ZNF557 RGS16 RSPH9 AC006994.3 RRN3P3 ELOB ZBTB20 SLC3A1 TSLIG1
RBM8A PRCP NSUN5P2 NEUROD1 RP11-75L1.2 GABRG2 NQO2 NEIL1 EFCAB11 OPA3 TMEM184A GJD2 ISY1 TKFC FDX2 HLA-DQA1 ZNRD2 MIX23 YIPF4 ZNF397 TRIM33 ZNG1E ERICH1 CEP41 BORCS7
